positive regulation of DNA-templated DNA replication
Homo sapiens, Gene Ontology annotations

Any process that activates or increases the frequency, rate or extent of DNA-templated DNA replication.

Identifier: GO:2000105
Synonyms: positive regulation of DNA-dependent DNA replication
Parent terms: is a positive regulation of DNA replication; is a regulation of DNA-templated DNA replication
Regulates: positively regulates DNA-templated DNA replication
Child terms with annotated genes: positive regulation of nuclear cell cycle DNA replication (6); positive regulation of DNA endoreduplication (2); positive regulation of mitochondrial DNA replication (2)
Aspect: biological process
Evidence codes: IMP mutant phenotype

Genes annotated directly (1):
- AGER (advanced glycosylation end-product specific receptor): involved in, IMP PMID:36807739

Further genes annotated to more specific terms (10):
- ATRX (ATRX chromatin remodeler)
- CDC7 (cell division cycle 7)
- DBF4 (DBF4-CDC7 kinase regulatory subunit)
- DBF4B (DBF4B-CDC7 kinase regulatory subunit)
- E2F7 (E2F transcription factor 7)
- E2F8 (E2F transcription factor 8)
- ENDOG (endonuclease G)
- INO80 (INO80 complex ATPase subunit)
- SSBP1 (single stranded DNA binding protein 1)
- WIZ (WIZ zinc finger)
